multisystem inflammatory syndrome in children
Rattus norvegicus, Rat Genome Database disease ontology annotations

A Coronavirus infectious disease that is characterized by a patient aged less than 21 years with fever, laboratory evidence of inflammation, and evidence of clinically severe illness requiring hospitalization, with multisystem organ involvement (cardiovascular, dermatologic, gastrointestinal, hematologic, neurologic, renal, or respiratory) who tested positive for SARS-CoV-2 or had exposure to COVID-19.

Identifier: DOID:0080711
Synonyms: MIS-C; multisystem inflammatory disorder in children and adolescents; paediatric inflammatory multisystemic syndrome
Parent terms: is a Coronavirus infectious disease
Evidence codes: ISO sequence orthology

Genes annotated directly (3):
- Ifih1 (interferon induced with helicase C domain 1): ISO from ClinVar PMID:25741868
- Tlr3 (toll-like receptor 3): ISO from ClinVar PMID:25741868
- Traf3 (Tnf receptor-associated factor 3): ISO from ClinVar PMID:28492532

Genes annotated directly: ISO from ClinVar (11):
Irf3, Cd163, Ly9, Il22ra2, Ifi44, Tlr6, Nlrp2, Ifna4, Trim69, Ifi44l, Ifnb1
